GO term: G-protein beta/gamma-subunit complex binding
Species: Macaca mulatta
Database: Gene Ontology annotations
Description: Binding to a complex of G-protein beta/gamma subunits.
Identifier: GO:0031683
Parent terms: is a protein-containing complex binding
Aspect: molecular function
Evidence codes: IEA electronic annotation

Genes annotated directly: enables, IEA (17):
- GNAL (G protein subunit alpha L)
- GNA14 (G protein subunit alpha 14)
- CETN3 (centrin 3)
- GNAZ (G protein subunit alpha z)
- GNAQ (G protein subunit alpha q)
- GNA13 (G protein subunit alpha 13)
- GNA11 (G protein subunit alpha 11)
- GNAT1 (G protein subunit alpha transducin 1)
- GNAI3 (G protein subunit alpha i3)
- GNAI1 (G protein subunit alpha i1)
- GNAO1 (G protein subunit alpha o1)
- LOC694289
- GNA15 (G protein subunit alpha 15)
- GNAT2 (G protein subunit alpha transducin 2)
- GNAT3 (G protein subunit alpha transducin 3)
- GNAI2 (G protein subunit alpha i2)
- GNA12 (G protein subunit alpha 12)
